# Foxf1 (forkhead box F1) (part 1 of 4)

Organism: Mus musculus
Source: GTRD 18.06
Method: at least one ChIP-seq meta-cluster of the factor in the promoter, -1000 to +100 bp from the transcription start site

Bound genes (10172):
Grcc10, ENSMUSG00000090031, Phyh, Katna1, Abcc10, Mettl15, Nop53, Adss1, ENSMUSG00000011052, Prkca, ENSMUSG00000093004, Cnot3, Arrdc3, Srp68, Sfta2, Tmco6, Bcl2, Dlgap4, ENSMUSG00000086603, Scamp2, Epha7, Slc66a1, Polrmt, Pex11g, Gm43017,
ENSMUSG00000101617, Stx8, Kctd18, ENSMUSG00000085295, Kifc1, Mapkapk5, Mir22hg, Ppp1r10, Snord49b, Pggt1b, Zfp646, Gspt1, Clint1, Tent2, Tmie, Polr1a, Trpc1, Mapda, 4930550C14Rik, Ier5l, Pde3b, Mnmip1, ENSMUSG00000087377, Vwa8, Lifr,
Runx1, Adam17, Rbm27, Ubqln1, Brd3, Sem1, Gm12185, Dbp, ENSMUSG00000052749, Med23, Sys1, Dnaja2, Gm38004, Zc3h15, Gm42737, Cables2, Gm15706, Brk1, Shld1, St7l, Ssmem1, Lamc2, Gatad2a, Ttc14, Cops8,
Aida, Tmem37, A330009N23Rik, Gm15635, Zmpste24, Gorasp1, Kpna7, Setd2, Gigyf2, Wipf1, Mtus1, Kat2b, Gm11748, Creb1, Rbbp7, Map3k14, Ptcd2, Ctsb, Cdc5l, Gm15901, Wbp1, Ndc1, Arl16, Gclm, ENSMUSG00000081647,
Ppp1r3f, Cep295, Erp44, Cd2, Cth, Denr, ENSMUSG00000040467, ENSMUSG00000095892, Anxa4, Capg, Qtgal, Best1, Zfp426, Lef1, Mlx, Luc7l3, Nkapd1, Fam98c, Vgll3, Tuba1a, Dnal4, Sned1, ENSMUSG00000097731, Nfkbia, Sqle,
Gm37184, Csk, Prdm1, Tubb6, Znhit1, Sqstm1, Col16a1, Ets1, ENSMUSG00000102324, Arl4aos, Plpp6, Sptlc1, Twsg1, H3f3a, Slc38a9, Med24, Proser3, Slc9a1, Atraid, Setdb2, Cyp39a1, Zfp292, Mrps2, Phlpp2, Tmem70,
6530411M01Rik, Mon1b, Nr2f1, ENSMUSG00000060808, Hnrnpdl, Tmem150a, Cfdp1, Napa, Spata5l1, Hopx, Cog2, Tex22, Nfe2l1, Map3k4, Psip1, Cct4, Asah1, Tmed10, Ap5m1, Esco2, Plxna2, Ctsz, ENSMUSG00000097747, Vps50, Pnisr,
Smim13, Sesn2, Sike1, Arhgap21, Nlk, 4921524J17Rik, Gm15423, Phtf2, Cavin2, Atoh8, Septin12, Gm43156, Pot1b, Pigt, Gm23301, Chchd6, Tbc1d23, Gpatch2, Arhgef38, Ryk, Triqk, Birc5, Rnu4atac, Atp13a1, Gm15479,
ENSMUSG00000051074, Foxl1, Col4a1, Aldh1l2, Sec61a2, Mast3, Dab2, ENSMUSG00000087685, Gm43684, ENSMUSG00000086247, Anxa3, Kcna2, ENSMUSG00000076246, Gm37933, Ttc9, H2-Q4, P4hb, Cpsf4l, Mir8100, Rwdd4a, Lancl1, Hoxa1, Mir7243, Hdac3, 4930413E15Rik,
Taf10, ENSMUSG00000081816, Gm13387, Angel1, Use1, ENSMUSG00000105911, Yipf1, Mtln, A430033K04Rik, Trappc9, Nabp2, Cdk5rap3, Nim1k, Flt1, Eif2b2, Mapk11, Slc25a36, Wwp1, Cggbp1, Cpne3, Eci1, Bloc1s2, ENSMUSG00000099125, 4930535L15Rik, Abat,
Snx21, Rfc2, Tln1, Tmem53, Ints8, Rny1, Cnbp, Cbx4, Tmem9, Gskip, Dipk2b, Abcb10, Nat9, Gm14541, Usp9x, Osbpl3, Bag6, Cyb5r1, Snx27, Or2v2, Pdk2, Gm10030, Irx1, Fnip1, Atp9a,
Kri1, Mix23, Mboat1, Fam241a, Nkiras2, ENSMUSG00000085034, Atg13, Ptpn14, Trp53bp1, Ndufa6, Nudt18, Gm12094, Panct2, Serpinb9, Hmox1, ENSMUSG00000090107, Traf5, Exoc4, Mrm1, Ccdc9b, Ezh2, Gata3, Ccdc92, Tmem101, Paqr4,
Cpq, Gm43246, Mrfap1, Bcam, Rab18, ENSMUSG00000087557, Pi4k2a, ENSMUSG00000097561, E030042O20Rik, Gm5464, Arhgap18, Gpbp1, Lnx2, Mrpl4, Mzt2, Ccnd3, Eef1akmt1, Jph4, Ube4a, ENSMUSG00000096553, Art5, Gm43804, Inpp5d, ENSMUSG00000087205, Zfp398,
Oxr1, Rnf4, Stk16, Vapa, Nrbp1, 1500002C15Rik, Nyap1, Sdk1, Ints11, Llgl2, ENSMUSG00000092329, Cplane1, Snap23, Nek11, ENSMUSG00000101386, Arv1, Commd9, Bkgd, Kpna2, Faim, Epb41l5, Pdlim3, Rint1, Suds3, Dtl,
Tgfbi, Msmo1, Zdhhc3, Acbd4, Fbxw11, Tsc2, Mgat5, Zcchc10, Dcaf12, Dynlt1b, Trappc11, Fsbp, Fam124a, Arhgap31, Tmed5, Tnfaip1, Shmt1, 4930581F22Rik, Sox6, Mkrn3, Tnfrsf14, Recql, 5430416N02Rik, ENSMUSG00000093424, Gm13986,
Myo1b, Uqcrc1, Gm37940, Tmpo, Sgip1, ENSMUSG00000079467, Psmd4, Dctpp1, Npat, Rad21, Zfp637, ENSMUSG00000093346, Zfp422, AA465934, Tfap4, Arih1, Gm525, 3300002I08Rik, Eml5, Inppl1, Nars1, Gm14282, Hyal3, Rela, Pagr1a,
Asnsd1, Glul, Ehmt1, Rpap2, Mir1894, Mir5709, Ube2l3, Lamb3, Cd248, Eef1akmt2, Slitrk5, Dph5, Rhbdd2, Gnasas1, Lyplal1, Cept1, Tbc1d15, Med29, Stard3, Mrgpra9, Tomm40, Gm43701, ENSMUSG00000096349, Itpr2, Pnn,
Eif4e, Zcchc9, Susd3, Ttc19, 2900009J06Rik, Efr3a, Adgrl3, Gm23555, Atrnl1, Abraxas1, Dipk2a, Gm16731, Dlst, Gm16008, Zfp961, Ylpm1, Gm15961, Map4, Gm12743, Npepps, Prss8, Spata24, Gm13284, Smarca2, Acad8,
Mir704, Sp1, Ccnl1, Unc45a, Naa20, Akt2, Aasdh, Ciao2b, Arl6ip5, Id3, Sh2d3c, Mtr, Slc2a4, Mgp, Gm11730, Capzb, Lrrc46, Iah1, Ormdl3, Ahcyl1, Ddx23, Dnhd1, Tmed4, Snx4, Emc7,
Gpr155, Nkap, Tomm20, Elp1, Rubcn, Fam204a, Snrpc, Zbtb40, Dnajc12, Cds2, Gm37671, Tceal1, Bcorl1, Zfp366, Ddrgk1, Ankzf1, Psmc1, Pts, Qpctl, Ing2, Mir8103, ENSMUSG00000053353, Dhps, Cdh5, Nfkbil1,
Myl4, Snrnp25, Gm1627, Smg5, Calm3, Hhipl2, Tlr5, Gpbp1l1, Zfp568, Zzz3, Cdc123, Lrrc8a, Kmt5c, Gm17041, Tfg, Rpusd2, Fbxo25, Spopl, Gm15819, Prpf8, Kdm2a, Pcbp3, Prep, Ssh1, Cldn5,
Taok2, ENSMUSG00000097553, Ddx11, Polb, Surf1, Gcnt1, Nfatc1, Xdh, Emc8, Ghitm, Rmdn1, Phf7, Ppp2r5b, Per3, Narf, Mboat2, Atxn7l1, Gm15849, Gm9484, Sugt1, ENSMUSG00000043858, Itpka, Ywhae, Gm14302, Fgfr1,
Ubash3b, Msantd5l, Cop1, AU040320, Huwe1, Rpl17, Lyar, Fmn2, Plxnc1, Igfbp4, Sox9, Vrk2, Ttyh3, Rad23b, Icam1, Glt28d2, Bag4, Gm25541, Lyrm7, Mir378c, Ddx46, ENSMUSG00000097876, Uba52, Wdr74, Ntf5,
Inhca, Slc27a6, Klhl9, Them4, Scfd2, Mir7228, Ndufaf7, Gm26621, Qrich1, Polr3k, Slc7a1, 2410002F23Rik, Zfp454, Akr1a1, Zfr2, Igf1r, Rtraf, Pdxdc1, Atp9b, Pfdn4, Tbc1d8b, Nrros, H2ac20, Uhmk1, Il17re,
B230217O12Rik, Camkmt, Map2k3os, Gm14120, Actr5, Lsm8, Nans, Rgma, Rhbdf2, Exph5, Gm5617, Sart1, ENSMUSG00000085594, Wdr36, Tmem141, H4c4, Bpgm, Gpatch4, Vkorc1, Nosip, Mat2a, Efhd2, Mpv17l, ENSMUSG00000088908, Zfp46,
Dgkq, Atf7ip2, Gm11629, Igsf3, Gstk1, Ufm1, Gpx4, Sp3, Aarsd1, Ngrn, Gars1, 4930455B14Rik, Tmem50a, Srp9, ENSMUSG00000094655, ENSMUSG00000055872, Guk1, Kat5, Zfp81, 1810012K16Rik, Chac2, Bicc1, Ankhd1, Tcf12, Hirip3,
Selenos, Ubr7, Zfp949, Sec23a, Zswim4, Bcl11a, Atat1, Tmem250, Mettl21e, Gm17396, Cyria, Pde4dip, Lbhd1, E2f6, Rilpl1, Rims1, Ltb, Agfg2, Mertk, BC005561, Mgat4a, Spc25, Afmid, ENSMUSG00000086689, ENSMUSG00000097769,
S100a16, Slc35a5, Pkp2, Pitpnb, Lztfl1, Tsg101, Utp11, Ppig, Diaph2, Msh6, Snord3a, Clybl, Tcf21, Snai2, Sumo2, Kyat3, Snip1, Kdm5a, Ganab, Emc6, Stx2, F2rl2, Insr, Trip6, Phip,
Osbpl10, Spag8, ENSMUSG00000099255, Fam43a, Bud23, Lrch4, Mplkip, Srsf4, Rps8, Kctd2, Plbd2, Kcnt1, Lamc1, ENSMUSG00000085550, Tmem237, Dnajc30, Gpkow, Zfp692, Ttc17, Tnks2, Hectd4, Elof1, Ampd2, Acaca, Mir7009,
Gm11627, Lias, Gpr157, Akap1, Arhgap32, ENSMUSG00000063171, Tigd2, 1110020A21Rik, Zfp865, Lta4h, Lcp2, Lrig3, Polr3gl, Tug1, Krcc1, Pacc1, Tjp1, ENSMUSG00000097580, Mir344g, Wbp2, Prxl2b, Eef2kmt, Hsd17b10, ENSMUSG00000077711, Kras,
Champ1, Zbtb7a, Pus10, Casp3, Ccdc93, Gm43439, Yif1a, Acsl1, Gm42949, Gnpat, Pfkfb2, Lamtor2, Gm43412, Tbce, Crh, Mrps18c, Prpsap2, Eif3h, Gm17139, Prpf3, Cfap69, Med15, ENSMUSG00000087400, Gm27680, Cenpb,
H2bc21, Pag1, Usp21, Pkd1l3, Polr2e, Cnot6l, Cers2, Bltp3b, Rps6ka3, Orc6, Mir1893, Mn1, ENSMUSG00000053640, Pdgfa, Csnk1a1, Rsbn1, Notch2, Ccar2, Tex2, Hsdl1, Babam2, Nuak1, Zfp407, Dnajc25, Nfrkb,
Mier2, Mbtps1, Tlcd3a, Itga4, Sec11c, Chmp2a, Gm7160, Pnpt1, ENSMUSG00000102271, Kmt2e, Engase, Dbil5, Tapt1, Col6a1, Rab2b, Exoc5, Top3b, Atp2b4, Glg1, Sacm1l, Snord13, Zswim6, ENSMUSG00000030337, Yeats4, Lamtor1,
Ankrd27, Selenoo, Med7, Sec62, ENSMUSG00000093782, Phf20l1, Hdhd3, Slc25a12, Srsf5, Nectin3, Stk35, Alkbh6, Rexo2, Mrpl12, Usp36, Dlgap5, Rnaseh2c, Mrpl38, Tsr3, ENSMUSG00000083186, Laptm4b, 4930553P18Rik, Pak2, Por, Gm20634,
Naxd, Nup133, Tubb2b, Pde4b, ENSMUSG00000105991, Morc3, Zpr1, Lsg1, Cfap184, Pcyox1l, ENSMUSG00000090207, Man2b1, Foxo1, Dcaf5, Alg8, Rnf44, Kntc1, Gm15884, Epb41l2, Ppp1r11, Zc3hav1l, ENSMUSG00000049476, Faf1, Xpnpep1, Afg3l1,
ENSMUSG00000105383, Timm17a, 2610507I01Rik, Ankrd13a, Ly6e, Gm29491, Rbl1, Slc27a4, Tm2d1, ENSMUSG00000105924, Pigs, ENSMUSG00000099094, Havcr1, Bcl2l1, Snrpg, Slc25a1, Gm6498, Fam98a, Arih2, Vpreb1a, Trmo, Klhdc3, Ivns1abp, Sox5, Derl2,
ENSMUSG00000024869, 3300005D01Rik, Flot2, ENSMUSG00000097573, Prkar2a, Clip1, Socs3, 1810062O18Rik, Zc3h13, Ubox5, Atxn10, Ephb1, ENSMUSG00000103316, Fbxo34, Tab1, Rps9, Cystm1, Gtf2a2, Gltp, Cda, ENSMUSG00000087371, Sh3bgrl, Ddt, Shprh, Rgp1,
Chtf8, Rnd3, Tmem165, ENSMUSG00000102151, Commd8, Rnf19a, Gamt, Ube2e1, Slc6a19os, Wdr7, Mt1, Nek2, Klhl38, ENSMUSG00000085941, Cryl1, Afdn, 9030607J07Rik, Mrpl13, Hcfc2, 2310058D17Rik, Shroom3, Il1r1, Lats2, Abca3, Lmbr1,
Ttc7, Tle2, Clec2g, Bet1, Zfp866, Hoxa7, Atp1a1, Mpp1, Tdrd7, Parva, Slc10a3, Hadha, Ttll1, Plk2, Kifc2, Sult1a1, Chid1, Selenow, ENSMUSG00000095590, Myh10, Gm42997, Smg1, H2-T22, Zfp574, Anxa6,
Tmem167, Lasp1, Efnb1, Snta1, Eif2d, A930006K02Rik, Ndufc2, 4933424G06Rik, 4931422A03Rik, Ddx52, Ift43, Arln, Cdpf1, Aldh1l1, Rassf2, Uck1, Bdp1, Stard3nl, Ndufa13, Pigu, Dnaaf19, Iqce, Taf6l, Odad1, Paxx,
Pex13, Gm27255, Scmh1, Lnpep, Pacs1, Vmp1, Zfp512b, Duox2, Akap11, Zmym6, Tceanc, Prag1, Rps24, C9orf72, Pik3c2g, Tmem88, 5730596B20Rik, Il13ra2, Decr1, Pip4k2c, Tmem35b, Homer3, Mcl1, ENSMUSG00000049881, Ebp,
Ccnl2, Gm43081, Ptms, Kdm4b, Coa7, Col28a1, Cert1, Krtap9-1, Pvr, Gng5, Prr14l, Eif3j1, Zfp128, ENSMUSG00000097860, Spsb1, ENSMUSG00000053925, Zfp57, Dzip3, Tmem217, Gm37962, Rps18, Tor1aip2, Mrpl40, Lrp8, Pcbd1,
Wdfy1, Ccng1, Atp2c1, Ipo9, Rdh12, Ska1, Plag1, Fgd4, Slc30a6, Mir9769, Sox18, Tmem184b, Tjp3, Il18r1, Ttc9c, Slc7a10, Bace1, ENSMUSG00000087354, Smarcb1, Fbxo21, Dnah6, Armcx5, Acot9, Tgif2, Mtdh,
Creb3l1, Gm29254, Fam162a, Dmxl1, Nlrx1, Sucla2, Sema3b, Sdcbp2, Pla2g7, Fv1, Ube2w, Zfp329, ENSMUSG00000104118, Dcaf15, 2310022A10Rik, Gns, Mirlet7i, Letmd1, 1700030C12Rik, ENSMUSG00000087365, Pnliprp2, Fam219a, ENSMUSG00000072573, ENSMUSG00000092928, 2310011J03Rik,
Ipo13, Ccdc126, Jdp2, Rgcc, Ccnd1, Rab43, E030025P04Rik, Timm23, Klf15, Mlh3, 5430402O13Rik, Plk3, Clk2, ENSMUSG00000097065, Pdcd6ip, Cyth3, C630043F03Rik, Auts2, Zfp65, Ctif, Taco1, Gabarapl2, Uqcr11, Fermt3, Dnali1,
Nr3c2, ENSMUSG00000097617, Tnpo1, Uqcc4, Mir710, Hapstr1, Plscr2, H6pd, Snord49a, Nsmce3, Inafm2, Tmsb10, Chchd7, Klhdc1, Tedc2, Gm37883, ENSMUSG00000089847, Pals1, Phlda3, Rdx, Hps5, ENSMUSG00000106950, Gm15940, Snora57, Slc37a2,
Shisa2, Gm42460, Gimap4, G0s2, Sap30, Eif4ebp1, Gm25878, Sec22b, Wnt9a, Ptprb, Eif5a, Cdc34, Rbm33, Gm5577, ENSMUSG00000050592, Inpp5e, Osmr, Amdhd2, Bptf, ENSMUSG00000097014, Atp7a, E2f2, Tom1l2, Srfbp1, Aldh6a1,
Steap3, Atp6v0d2, Mrpl1, Uchl3, Itgav, Zfp12, Fzd1, Tamm41, Selenok, Kiz, Gnai1, Gfm2, Ssx2ip, Gramd2b, Txndc5, Ilk, Pml, Mtmr12, Nip7, Wdr4, Phactr3, Lpp, Rerg, Gramd1a, Psmg2,
Clu, Rab5c, Pdf, ENSMUSG00000097045, Rwdd2a, Rapgefl1, Vps35, Sox4, Tox2, Scaf4, Edc4, ENSMUSG00000045095, Rsph1, Abl1, Ptpra, B3gnt8, Ppm1l, Surf2, Tmem203, Clcn7, Taf1b, Pcdh12, Fkbp7, A230072C01Rik, Cstpp1,
Elmod2, Clec2d, Slbp, Spop, Calu, Flnb, Manea, Gm4956, Gm33564, Neurl3, Malsu1, A330015K06Rik, ENSMUSG00000097828, Atp6v1f, H2bc26, Chaf1a, Thsd1, Uggt1, Ern1, Mob1b, Adrm1, 2210016L21Rik, Mir6541, Mef2c, Rnf167,
5730405O15Rik, Tmco1, Yy1, Rnasek, Clpb, Phldb2, N4bp1, Ufsp1, Dnai7, Wwtr1, Apool, Spryd3, Cmtm3, Rmi1, Akap9, Stk3, Psmb7, Tmem79, Ubr1, ENSMUSG00000098322, Rnf181, Foxp1, Tpst2, ENSMUSG00000097345, Gm16168,
Pogz, ENSMUSG00000045877, Arhgap20, Gprc5a, Tfcp2, C230038L03Rik, Zer1, 5730420D15Rik, Mapt, Pcyt2, Shroom1, Nedd8, Chst14, 2900076A07Rik, Bcas3os1, Cyp4f16, Rasd1, Trim13, ENSMUSG00000087605, Mettl4, Prim2, Krt7, Gm5103, Cenpi, Adam9,
Spidr, Elf2, Dop1b, Pgm1, ENSMUSG00000102909, Ndufa9, Pex7, Sergef, Myl3, Rack1, 1700069L16Rik, Bpnt1, Mkln1, Eif4a1, Cltb, Arhgap23, Hdac4, Khdrbs1, Phf21a, ENSMUSG00000090639, Kdsr, Arhgef17, Ints14, Gm42567, Med27,
Cep19, Togaram1, Cox5b, Nelfa, Dennd6a, Akt1s1, Mid1, Ccdc174, Enox2, Rny3, Gm15839, Serpini1, Dpp3, Vps52, Hspb9, Tmem119, Gm20461, Ift74, Svbp, Serpinb1a, Polr3f, Xpo4, Sbf1, Gm43799, C2cd2,
Jak3, Gm16741, Commd1b, Mapk14, Ipo7, Tmem129, Cyp2ab1, Atp5po, Mecr, Disp1, Gm28323, Elac2, Hspb6, ENSMUSG00000098654, Dgkz, Apex2, Inf2, Bard1, 1500009L16Rik, Mest, Rnd2, Peg10, Gmfg, Pltp, Slmap,
Dixdc1, Gpc4, Yae1d1, ENSMUSG00000087221, Txnl4b, Adprh, 4930467K11Rik, Stx4a, Cox7a2, Slc31a1, Tbccd1, Jpt1, Spg11, Faf2, Ednrb, ENSMUSG00000059291, Arf3, Myl6b, Eif4ebp2, Mecp2, Tpi1, Ivd, Kif1c, Prkx, Nfix,
Csrnp2, Cyp2j6, Pum2, ENSMUSG00000105100, Mcrip1, Plxnb1, Ankrd42, Zcchc24, Ppa2, ENSMUSG00000046145, Ptpn13, ENSMUSG00000097805, Nherf1, Gm13839, R3hdm2, Chd4, Marchf7, Nek7, Ecsit, Egfr, Gm27011, Ddb2, Sirt2, Ifnar1, 1700025G04Rik,
Gm12503, Uqcrc2, ENSMUSG00000093956, Zfp560, Man1c1, Ndufs7, Gm20444, Tspan32os, ENSMUSG00000105398, Gm37662, Gm16048, Pigo, Cyb561, Rassf8, Atpsckmt, Commd2, Rtl10, BC005537, C87198, Sqor, Picalm, Dxz4, Nicn1, Man1a, Gm43752,
Elob, Ap2m1, Clpx, 3300002A11Rik, Cdadc1, Lfng, Cnrip1, Emc10, Zfp41, Tinf2, Zbtb7b, Ndufa1, Fpgt, Napepld, Leo1, Cmc4, Vsig10, Abhd10, Pou2af2, Epn2, Zfp839, Cxxc1, Usp18, Trex1, Klf5,
Gna12, Pot1a, Ulk2, Arhgap28, Strn3, Mtf1, Rpl27a, Agk, Herc4, Vps39, Gm12057, Clic4, ENSMUSG00000091890, Lurap1l, Eif2ak4, Ift70a2, Slc67a2, Mrpl28, Pepd, Cdipt, Nmt1, Ndufb3, Tmem59, Rgs16, Rab26os,
Pcif1, Glipr2, Gpalpp1, Gm43511, Rbm6, Cbln3, Pgrmc1, Spsb2, Spata17, Hdac8, Abhd17a, ENSMUSG00000086206, Gm43326, Coa5, Exo5, Hspa1l, Rbm4b, Ttc1, Gm12180, Mlycd, Pf4, 1700065D16Rik, Mir6516, Tcp1, Cachd1,
Amdhd1, Gm9776, Ctnnb1, Mars2, Slc38a3, ENSMUSG00000104873, Cip2a, Satb2, Kcnc2, Atad3aos, 3110053B16Rik, Homez, Ahsa2, Grn, Isca2, Tril, Gm28539, Sgo2a, Gm16192, Ogfrl1, Pigx, Gm25703, Dhx40, Gfpt2, ENSMUSG00000072688,
ENSMUSG00000086836, Rbm34, Mir7036b, ENSMUSG00000056682, Zfp653, Nadk, 4933427D14Rik, Tceanc2, ENSMUSG00000085020, Tspan14, Arel1, Exoc6b, 4833439L19Rik, Cstad, Gpr108, Cars2, Letm1, Ttc39b, Ppp2r5a, Smg6, B430010I23Rik, Ppp1r16b, Gm6345, Tmem132c, Ppp4r2,
Cul4a, Gtf2h3, Znhit3, ENSMUSG00000097827, H3c4, Pex6, Dapk3, Ube2g2, Slc10a6, Bmpr2, Fam107a, Gm2093, Cmc2, Gtf3c6, Ube2e2, ENSMUSG00000077323, Ccnb1, Fra10ac1, Ddx51, Htr2b, Hmgb1, Ifi35, Blmh, ENSMUSG00000029333, Sf3a3,
Fhip2a, Gar1, H1f5, Gsap, 1300002E11Rik, Trip11, Ap4m1, Nme7, Acads, Gpx1, Mrpl3, Zfp784, Pter, ENSMUSG00000093019, Cry1, Saraf, Caprin1, Kat2a, Snw1, Fbxw9, Ss18l2, Eef1e1, Mir1947, Gm20518, Mir688,
Mir7671, Fam3a, Elovl1, ENSMUSG00000063087, Lrp10, Cd47, Katnip, 4930579G24Rik, Gm24577, H4c16, Rpl38, Pdss2, Orc4, Bnip3l, Zfp382, Zbed6, Zkscan17, Pmm2, Flvcr1, Gm6410, Zranb3, Morn2, Rps27, Aebp2, Septin4,
Trim23, Ppp1r15b, ENSMUSG00000056771, Cldnd1, Pde9a, Trafd1, Esd, ENSMUSG00000097174, ENSMUSG00000099314, Efcab10, Usp15, Tial1, Rap1gapos, Il18bp, Pdxk, Myo10, Fdx2, Rabgef1, Tardbp, Pfdn6, Rufy1, 1700086O06Rik, Bcl2l15, Mrpl51, Slc22a8,
Ncdn, Polr1c, Mir8114, Klhdc4, Vps41, ENSMUSG00000085842, ENSMUSG00000097204, Nsun2, Slc6a14, Sft2d2, Pop1, Prelid2, Hnrnpc, Mafk, Lrp11, Fam89b, Heatr5b, ENSMUSG00000064856, Dbt, Arc, Snx3, Zfp35, Junos, Gm37337, Bmp5,
Dusp10, Gpsm1, Neurl4, Cc2d1a, Sod1, Hhip, Hsbp1, Gps2, Wdr37, Fgfrl1, Cdr2, Cage1, Rem1, Ik, Traj28, Atp1a2, Tspan5, Nfkbid, Sptan1, Tc2n, Pla2g4b, Guf1, Hilpda, Megf11, Gm17484,
Ropn1l, Ncor1, Zcchc2, Atp5pb, Cwc15, Dhx37, Trmt5, ENSMUSG00000087393, Pisd, Map9, Eif2ak2, R3hcc1l, Parn, Clp1, Vrk1, Pik3c3, Rps20, Ppp1r9a, Nlgn2, Slc44a2, Zfp106, Serinc5, Matr3, Uqcrb, H4c12,
Rab40c, Api5, Bod1l, ENSMUSG00000064779, Rps10, Ifi47, Ptpa, Wdr81, Eme1, Pex11b, Gm26766, Ints1, Gm17148, Ncbp1, Plec, 4930563E18Rik, Herc1, Gls, Mbp, Hip1, Snx33, Litaf, Serf2, Zfp959, Anks1,
Fkbp2, Smarcc1, Fscn1, Rrp15, Sdc2, Magix, Zfp764, Gm27252, Ovca2, Riok3, Fbxo10, Mcm4, ENSMUSG00000099021, ENSMUSG00000046463, Psmd6, Eef1g, Tbc1d17, Sec31a, Mrps14, Mustn1, Chtf18, Il33, Map4k1, Eln, Gm26729,
Mapk1, Brd10, Stau1, Bgn, Eloc, Rnf113a2, Arf4, Gm27168, Rnps1, Hpcal4, Xpr1, Itfg2, Usf1, Cyp4f13, Otud1, Sphk1, Gm11742, ENSMUSG00000087277, Tdg, Tacc2, Rhoc, Hars2, Dnaja1, Kdm3a, Mir466q,
Kif22, Tle4, Aak1, Scaf11, Phxr4, Mpv17, Plod3, Gm11373, Ddx49, Med11, Cnot7, Syne2, ENSMUSG00000097784, Nelfe, Gm13571, Rnft1, Gm10985, Trmt1l, Lcp1, Mamstr, Srpra, ENSMUSG00000101716, Xist, Prkd2, Pacs2,
Gm38455, Brd2, B230319C09Rik, Dusp6, Snrnp40, Rab3il1, Aopep, ENSMUSG00000107020, Sorbs2, Zfp207, Zdhhc9, Gm23538, Surf6, Zfp36l2, Mgll, Gfod2, Meis2, Tnrc6c, Cptp, Atxn7l1os2, ENSMUSG00000087168, ENSMUSG00000106561, Exosc4, Dnajc27, Hddc3,
Rps12, Exosc3, 4930506C21Rik, Notch4, Eri1, Lhfpl7, Dhrs13, Slc35b2, Tmem45a, Sarnp, Trp53rka, Snord1c, Gpr146, Tgfbr1, Gm37871, H2bc18, E4f1, Usp25, Pygm, Lzic, Rpl7, Trim41, Ap1s3, Sfswap, Golgb1,
Pon1, Nudt2, Spr, Rnf24, Lrrc40, Lmna, Zfp26, Fbxw2, Camsap2, Tuba8, Cdh13, Plcd1, Rbck1, Cuta, Iigp1, Tdp2, Plekhg5, Ttc39d, Rab3d, Pign, Iqgap1, Ift56, Cdkl1, Klhl25, Dbr1,
Serinc1, ENSMUSG00000087589, Elac1, ENSMUSG00000095738, Gm43302, Rapgef2, Lysmd4, Acot1, Gnptg, Gm13483, Ager, Cux1, ENSMUSG00000107195, Cfap43, Cdh1, Pde12, Sun1, Aoc1, 4930473A02Rik, Pik3ca, Rfxap, Fbxl20, Zbtb45, Arid1a, 2610306M01Rik,
Rhod, ENSMUSG00000087120, ENSMUSG00000001768, Ubr5, Nmnat1, Haus5, Zfand2a, Synj2, Srgap2, ENSMUSG00000089680, Slc6a9, Zfp282, Zfp260, Tpm2, Caml, Larp1, Rbm39, Lamb2, Hykk, Hyi, Mis18a, Cldn10, Cdc73, Adam15, Pcyox1,
Rpl5, Nos1ap, Zkscan6, 2810442N19Rik, ENSMUSG00000082510, Gm12915, Edem2, Prpf6, Eml4, Ccnyl1, Ttll12, Acd, Fan1, Cdc42ep4, Ndufb4, Tlr12, Skic2, Gnai2, ENSMUSG00000097777, Traj29, Kazald1, Avl9, Drc4, Tmed9, Top1,
Thap6, Rab6a, Tonsl, Deaf1, Rheb, Dele1, Ccdc137, ENSMUSG00000097097, Brme1, Bnip2, Meox2, ENSMUSG00000097087, Parp1, Aatk, Ctu1, Gin1, Metrnl, ENSMUSG00000100954, Fech, Hnrnpm, Cfl1, Gpi1, Fbxo28, Rftn1, ENSMUSG00000100824,
Ppp2cb, ENSMUSG00000085689, Gm25081, Psma1, Swi5, Bag5, Nbea, ENSMUSG00000105211, Dhdh, Atl1, Ptprv, Tsc22d1, ENSMUSG00000087178, Amph, Grk3, ENSMUSG00000101568, Rpl28, Ppm1b, Tbc1d9, Cops3, Rpl12, Slk, Sh3bgrl3, Atp6v0d1, Mcm3,
Wdtc1, Tmem128, Gusb, Oxld1, Ap1g2, Mcph1, Skp1, Gm14703, Wdr33, Gm20544, Stat5b, Lman1, Arpc1a, Pfkl, Msrb1, Gm43077, Golph3l, Ppil2, Zfp146, Idh3a, Idua, Nol9, Klf9, Sod2, Pik3r2,
Suclg1, Fam174b, Pdcd7, Mrpl50, Mdh1b, ENSMUSG00000097448, Gm15492, Ddx3x, Calcrl, Gm13778, Arfgap3, Mir345, Pdzk1ip1, Apaf1, Tnfaip3, Casp6, Gm15873, Rpe, Zfp696, ENSMUSG00000105756, 1700123M08Rik, Crim1, Bcl2l12, Cetn4, Sdhb,
Mtmr2, ENSMUSG00000021846, Rhog, Ech1, Tcf4, Lyrm2, Postn, Airim, Mybl1, Pdp1, Sec14l2, Sall2, Pdcd11, Gm12914, 1700045H11Rik, Phrf1, Tmem68, Pik3cg, Mon2, ENSMUSG00000085705, ENSMUSG00000087397, Zscan2, Ruvbl2, Pdcd2, Tor1aip1,
B4galt1, Tst, Pcf11, ENSMUSG00000085321, Otc, Psmd7, Magohb, Bpifb5, Nufip1, Erbb3, Zcchc7, Gm43157, Fam168a, Zfp609, Abhd6, Arhgap29, Spink13, Rhbdf1, Usp13, Gm30073, Hbegf, Csnk1d, Zfp706, Rpl22, Ifi27,
Hdac10, Ccdc85b, Pfkp, Rtkn, Rpl35, Rrs1, Wsb1, Pdzd11, Stxbp1, Tars2, Zfp90, ENSMUSG00000106555, ENSMUSG00000023809, Lrrc58, Tmf1, Bckdha, Rbm17, Vps11, Nrbf2, Edc3, Ncbp3, Dusp5, C1qtnf1, Rplp2, Dmtf1,
Nisch, Tjap1, Ppp2r3d, Thbd, Zfp446, Adissp, Samd8, Dgat2, Paqr5, ENSMUSG00000085110, Gnai3, Adam10, Pcgf5, Wasf2, Sdc1, Phf1, Azin1, Rbm15, Pcid2, Rnf144b, Slc39a7, Actr3, Gm27029, Rps15a, Apod,
Eml1, Ctsa, Zfp449, Cnst, Npnt, ENSMUSG00000086522, Ecscr, Slc25a23, Napg, Zfp189, AI839979, Kitl, Kti12, Mrpl58, Mapk3, Zfp28, Ripk1, Zmynd11, Gm14011, Vdac2, Orc2, Fdft1, Rpl8, Vac14, 0610030E20Rik,
Fktn, Zc3h14, Max, Scn7a, Retsat, Gm13684, Ist1, Phc2, Slc30a5, Gm11455, Ecpas, Smo, Ip6k2, App, Afg1l, Clic3, Rad51d, Zfp113, Snapc3, Smim8, Ipo8, Tbc1d13, ENSMUSG00000078684, Ehbp1, Stat1,
Safb2, Parg, Mal2, ENSMUSG00000097577, Gm26640, Lrig1, Utp3, ENSMUSG00000065145, Snora24, Catspere2, Prkar2b, Otof, ENSMUSG00000045065, Bcr, Ap2a2, Exoc3l, ENSMUSG00000101577, Tars1, Zfp607b, Zfp740, Prr13, Cfap61, Nup153, Pik3ap1, 8430423G03Rik,
Myh11, Ppp1r12c, Gm14023, Cxxc5, H2aj, Pex12, Tradd, 2810414N06Rik, Rimoc1, Taf11, Ube2v2, Zswim8, Cc2d1b, Prpf4b, Gm15634, Gm6712, Rpl13, Gabarapl1, Rida, Srsf1, Lalba, Castor2, Psmd11, Cog6, Eloa,
Rassf1, Gm29367, Ift22, Cyp51, Gm5475, Gm17571, Capn15, Gm6658, Timm21, Tesk1, Tubb2a, Rab7, Smad3, Ap4e1, Gm42842, Slc25a22, Dcxr, Atpaf1, Vasn, Drc3, Slc7a6os, Lrrc8d, Malat1, Tmed2, Olfm1,
Fam110a, Gm16311, Ccdc157, Atf6, Anapc10, Gtf3a, Cd151, Atp6v0a2, Gm12608, ENSMUSG00000088689, Mfge8, Aifm2, AI597479, Card10, Ica1, Toe1, Mrps6, Bora, Adgrg5, Prkab2, Cldn15, Etv3, Adar, Gatd3a, Kif13a,
Cab39l, Gm12631, Ubxn8, Arhgap45, Crocc, Izumo4, Gm37516, Stx6, Unc5c, ENSMUSG00000089259, Gm42481, 4921531C22Rik, Ppp2r1b, Cd36, Slc25a27, ENSMUSG00000022639, ENSMUSG00000105545, Ablim1, Trim45, Dhx32, Rps7, Sh3bp2, Gm42690, Trub1, Rnf121,
Ltf, Ppp1r15a, Washc1, Chp1, Rbm25, Samhd1, Tmem161a, ENSMUSG00000096940, Il16, Ifngr2, Ldhb, Inha, Adcy9, Zfp960, Cnot12, Zfp319, Col5a2, Adamts1, Mfap3, Fyn, Atad2b, Snupn, Acadsb, Ccr5, Anapc5,
Fbxo22, Pdcd2l, Mrpl15, Vps13d, Ddb1, Thoc5, Smyd3, AU020206, Copz1, Tent5b, Rft1, Il1rap, Aig1, Atf2, Gm42878, 0610039K10Rik, Pgap1, Rps4x, Helq, Mir6416, Ssu2, Rab3a, Rbm3, Prdm11, Zmat2,
Hook3, Abraxas2, Qki, Mir199a-2, Gmfb, Cwf19l2, Sardh, Mrpl18, Gosr1, Foxf2, Mccc1, Zbtb20, Eif3i, ENSMUSG00000092812, Lzts3, Ndufs2, Ankmy2, Sppl2a, Ifitm2, Rasip1, Daam2, Rita1, Map2k1, Ndfip1, Wipf2,
Pglyrp1, Nbr1, Enkur, B4galt7, Trim14, ENSMUSG00000079671, Osbpl5, Abcg2, Rpusd4, Decr2, Nudt21, Rnf32, Ccdc158, Rpl26, Atrx, Mafg, Sh3bp5l, B230364G03Rik, Ddit3, 1600012H06Rik, Atg9a, Strn, Acyp2, Atn1, Ccno,
Il13ra1, Ccdc61, Ptp4a1, ENSMUSG00000094201, Tgif1, Zfp513, Clcn6, Sirt6, 4933406I18Rik, Cdk7, Ufc1, Slc25a44, Gm14376, 5530601H04Rik, Tiparp, Ssu72, Rrp8, Pkdcc, Rpp30, Amd1, ENSMUSG00000048916, Lsm7, Dpf3, Flrt3, ENSMUSG00000099681,
Pold4, Fbxl12, Nkx2-1, Lrrc27, Fus, 4930405A21Rik, Nras, Lrba, Slc30a3, Ccdc17, Aftph, Hsd17b8, Zeb2os, Tmem171, Pkd2, ENSMUSG00000103400, Susd1, Gm16237, Gfpt1, ENSMUSG00000097183, Trak2, Pes1, Bbip1, ENSMUSG00000076746, Paip2b
